# autosomal recessive spinocerebellar ataxia 10

Organism: Xenopus tropicalis
Source: Alliance of Genome Resources disease annotations
Evidence codes: IEA electronic annotation

An autosomal recessive cerebellar ataxia that is characterized by ataxia, dysarthria, nystagmus and marked cerebellar atrophy, has material basis in mutation in the ANO10 gene.

Associated genes (1):
- ano10 (anoctamin 10): implicated via orthology, IEA based on ANO10 (Hsa)

Identifier: DOID:0050999
Synonyms: SCAR10
Parent terms: is a autosomal recessive cerebellar ataxia
